Organism: Homo sapiens
Source: Harmonizome dataset COSMIC Cell Line Gene Mutation Profiles
Set type: cell line
Association: gene-cell line associations by mutation of gene in cell line
Measurement: gene mutation by data aggregation

Genes (689):
AASS, ABCA13, ABCA7, ABCA8, ABCC11, ABCC9, ABI1, ABI2, ABRA, ACADM, ACLY, ACSBG1, ACSM1, ADAM12, ADAMTS12, ADAMTSL1, ADARB2, ADCY8, ADD2, ADGRV1, ADRA2A, AGBL3, AGRN, AK9, AKAP13,
AKR1C3, ALDH5A1, ALDH6A1, ALDOB, ALDOC, ALKBH8, ALMS1, ALS2, AMN1, AMOT, AMOTL1, ANK3, ANKRD30B, ANKRD36, ANKRD44, ANO5, APOB, AQR, ARHGAP32, ARHGAP5, ARHGAP9, ARMCX4, ARPC1A, ASPM, ASTN2,
ASXL3, ATAD2B, ATG13, ATG7, ATM, ATP7B, ATXN10, AXDND1, B3GAT2, B4GALT2, BBOX1, BIRC3, BLTP3A, BMPER, BNC1, BNC2, BRCA1, BTNL9, BZW2, C1RL, C5, C5AR1, CA5B, CACNA1D, CACNA1E,
CACNA2D4, CALB2, CASP1, CASP12, CCDC110, CCDC93, CCR6, CCRL2, CD19, CD4, CDH18, CDH2, CDH23, CDH8, CDKN2A, CENPF, CES3, CFAP43, CFAP46, CFAP65, CHD6, CHL1, CHRNA6, CHRNB3, CHST6,
CHUK, CIMAP1A, CLASRP, CLDN10, CLEC3A, CNKSR2, CNOT12, CNR1, CNTN1, CNTN6, CNTNAP4, CNTNAP5, COBL, COL18A1, COL4A2, COL4A3, COL5A2, COL6A1, COPZ1, COX7A2, CPAP, CPN2, CPNE7, CPS1, CRACD,
CREBBP, CRHR1, CRIPAK, CRISPLD1, CRMA, CRY1, CSMD1, CSMD2, CSMD3, CTSD, CUZD1, CWH43, CYP19A1, CYP2C18, CYTIP, DAB1, DAGLB, DCAF11, DDX18, DDX43, DEFB124, DENND2A, DET1, DGAT2, DGKB,
DGKG, DGKI, DLG1, DLG5, DMKN, DNAAF2, DNAH11, DNAH14, DNAH3, DNAH5, DNAH6, DNAH7, DNAH8, DNAJC13, DNAJC30, DOCK2, DPEP2, DROSHA, DSCAM, DSCAML1, DSEL, DST, DTNB, DTX1, DUOXA2,
DYNC2I2, DYSF, DYTN, ECE2, EGR2, EIF3A, EIF4B, ELAPOR1, ELAVL2, ELMOD1, ENTR1, EP300, EPB41L2, EPRS1, EPX, ERICH6B, ETFA, ETV6, EVI5, EXOC6B, EXOG, EYA4, F8, FABP9, FAM135B,
FAM47C, FAT3, FAT4, FBN2, FBXO44, FCRL1, FFAR4, FGD2, FLG, FLNC, FMNL3, FNTA, FREM1, FREM3, FRG2B, FYCO1, GABRA2, GABRG1, GALR1, GCN1, GDF7, GHSR, GIMAP8, GLYAT, GOLGA4,
GOLGA6L2, GOLGB1, GPRC5A, GRID2, GRIK1, GRIP2, GSDMC, GTF3C4, GTPBP2, GTPBP4, GTSF1L, GUCA2B, GZMA, HACD2, HCN1, HEATR5B, HEMK2, HERC2, HFM1, HIPK4, HK3, HMCN1, HNF4G, HOXC5, HPS6,
HR, HRNR, HS6ST1, HSPA4, HTR2C, HTR3B, HTT, HYDIN, IGF2BP3, IHH, IKBKB, INCENP, INTS5, IPMK, ISLR, ITGA10, ITGA11, ITGAX, ITIH6, JADE1, JPT2, KCNA6, KCNK2, KCNN3, KCNV1,
KCTD16, KCTD7, KDM3B, KDM5D, KEL, KHDC4, KHDRBS2, KIAA1549, KIAA1671, KIF13A, KIF14, KLF10, KLF15, KLHL1, KLHL26, KLHL34, KMT5A, KNDC1, KRT77, KRTAP19-5, KRTAP26-1, KRTAP4-16, KSR2, LAMB2, LATS2,
LPA, LPCAT3, LPXN, LRBA, LRFN5, LRIT1, LRIT2, LRRC15, LRRC27, LRRC37A2, LRRIQ3, LRRK2, LY9, MAG, MAGEB3, MAGEB6, MAGEC3, MANEA, MAP4K3, MARCHF11, MARK2, MATN2, MBD3, MCM2, MCTP2,
MDGA2, MDH2, MDN1, ME1, MED13L, MFSD1, MIA3, MICAL2, MICALL2, MIR3654, MKRN3, MLLT3, MMP16, MMP8, MNDA, MRGPRX3, MROH2B, MRPL44, MRPS31, MTHFD1L, MUC16, MUC17, MUC4, MUC5AC, MUC5B,
MUC6, MYCBPAP, MYH1, MYLK, MYO1E, MYPN, NBPF9, NCAM1, NCOA6, NDE1, NDST4, NDUFS3, NEB, NELL1, NEUROD4, NHLH1, NID2, NIFK, NKAIN3, NKD2, NLRP12, NLRP7, NME8, NOLC1, NOP2,
NOS3, NOSTRIN, NOTCH1, NPEPL1, NPHP3, NPIPB7, NPVF, NRAP, NRSN1, NT5DC1, NTM, NUMA1, NWD1, NXF2B, NXPE4, OAS2, OGA, OGFOD2, OR10G9, OR10R2, OR10V1, OR11H12, OR11L1, OR13H1, OR14A16,
OR2AG1, OR2B3, OR2C3, OR2H1, OR2T33, OR2T35, OR4C46, OR4C5, OR4D5, OR4M2, OR4P4, OR51A4, OR52B6, OR52K1, OR56B1, OR5B21, OR5D14, OR5L2, OR5T3, OR6K6, OR6Q1, ORM1, OS9, OSGIN2, OTOF,
OTUD4, P3H1, PARP15, PAX9, PCDH10, PCDH11X, PCDH15, PCDH19, PCDHA2, PCDHA5, PCDHB18P, PCDHB2, PCDHB6, PCDHB8, PCDHGB3, PCID2, PCLO, PDCD6IP, PDE11A, PDGFRA, PDLIM7, PDPR, PDSS2, PDZD7, PDZRN3,
PEX6, PGM2L1, PHRF1, PIK3C2B, PIK3C2G, PIWIL3, PKD1L1, PKHD1, PKHD1L1, PLCL1, PLCL2, PLEKHA6, PLSCR2, PLXNA2, PLXNA4, PLXNB1, PLXNC1, PLXND1, PMP2, PMPCA, PNPLA4, PNPLA5, POM121C, POM121L2, PON3,
POTEF, POTEI, POU3F2, PPARG, PPFIA1, PPIP5K2, PRC1, PRDM9, PREPL, PRF1, PRRC2B, PSMB11, PTPN3, PTPRC, PTPRE, PTPRQ, PTPRZ1, PUM2, PUM3, RAB11FIP1, RALGPS1, RASAL1, RASGRF2, RASGRP2, RASGRP3,
RBM12, RBM44, RBP1, REL, RELN, RFTN2, RFX4, RGS4, RGS6, RHPN1, RIMBP2, RIMS2, RIMS3, RIPOR1, RLN3, RNASE9, RNASEL, RNF214, ROBO1, ROS1, RPS4Y2, RUNX1T1, RXFP3, RYR2, RYR3,
SAMM50, SCN10A, SCN3A, SCN7A, SEMA7A, SERPINA4, SERPINB4, SEZ6L, SH3RF3, SHANK3, SHC1, SHCBP1, SHISA3, SIGLEC12, SIGLEC5, SIM1, SLC17A1, SLC17A3, SLC1A1, SLC22A25, SLC39A6, SLC4A10, SLC5A12, SLC5A8, SLC6A1,
SLC9C1, SLCO1B1, SLCO2A1, SLCO3A1, SMARCA4, SMARCD1, SMC2, SMG1, SMUG1, SNTG1, SPAG9, SPATA31D1, SPATA31D4, SPDYE4, SPEG, SPINK1, SPTA1, SRGAP3, SSPN, SSTR1, ST8SIA3, STAB1, STARD7, STIP1, STK11IP,
STYXL2, SYCP2, SYT2, TAAR2, TAF4B, TAS2R30, TAT, TBC1D22A, TBC1D2B, TBC1D9, TBX22, TCHHL1, TECRL, TECTA, TENM4, TENT5A, TEP1, TEPSIN, TEX11, TFAP2D, TG, THADA, TIMP3, TINAG, TLN2,
TLR2, TMEM115, TMEM131, TMEM132C, TMEM203, TMEM9B, TMTC2, TNFAIP6, TNKS, TNN, TNRC18, TOPORS, TP53, TP53TG5, TPBG, TPR, TRAF3, TRANK1, TRAPPC9, TRERF1, TRIM17, TRIM3, TRIM47, TRIM49C, TRIM64B,
TRIM68, TRIP12, TSLIG3B, TTC12, TTC21A, TTC9, TTN, TUBB7P, TYR, UBA3, UBE2E2, UBN1, UBQLN3, UBR5, UGT3A2, ULK3, UNC13C, UNC45A, UNC5B, UNC5D, UPK1A, USP15, USP33, USP34, USP41P,
USP42, USP43, USP9X, UTRN, VCF2, VCPIP1, VIPR2, VNN2, VPS13C, VPS8, WAS, WDFY4, WDR44, WDR64, WDR74, WHRN, WNT11, YIPF6, ZBTB4, ZBTB41, ZDBF2, ZDHHC14, ZDHHC3, ZFHX2, ZFHX4,
ZFYVE27, ZNF142, ZNF195, ZNF208, ZNF236, ZNF276, ZNF324B, ZNF479, ZNF492, ZNF530, ZNF670, ZNF716, ZNF91, ZSCAN12

Gene set: NCI-H1703
